Set: BL6380 (BCAR1)
Species: Homo sapiens
Database: Harmonizome dataset NURSA Protein Complexes
Set type: protein complex
Association: protein-protein complex associations by identification of protein in complex recovered using IP-MS
Measurement: protein complex by immuno-precipitation followed by mass spectrometry

Genes (194):
ACTG1 ACTG2 ACTL6A ALYREF AP2B1 API5 ARHGEF12 BCAR1 BCAR3 BHLHE40 CAND1 CCAR2 CCT2 CCT3 CCT4 CCT7 CHD8 CLASP1 CLASP2 CLUH CNOT1 COPZ1 CYFIP2 DCD DDX17
DDX19A DDX39A DDX3Y DDX46 DDX5 DHX15 DIAPH3 DIDO1 DLAT DNAH7 DNM2 DNM3 DSP DYNLL2 ECT2 EEF1A1 EEF1A2 EFTUD2 EHMT1 EHMT2 EIF4A1 EIF4A2 EIF4A3 ELAVL1 ELOA2
EXOSC10 FEN1 GAPDH GATAD2A GATAD2B GTF2I GTF2IRD2B GTF3C1 GTF3C2 GTF3C3 GTF3C4 GTF3C5 HCFC1 HDAC1 HELLS HLTF HNRNPD HNRNPF HNRNPK HNRNPM HNRNPU HSP90AA1 HSP90AB1 HSPA1B HSPA1L
HSPA2 HSPA5 HSPA6 HSPA8 HSPB1 IGFBP3 INF2 INTS1 IPO5 IQGAP1 KIF18A KIF18B KIF23 KIF2C KIFC1 KMT2E KNSTRN KPNB1 LAS1L LBR LMNA LOC100130283 LRRC40 MAD1L1 MAP3K6
MATCAP1 MATR3 MKI67 MRE11 MSH2 MSH6 MTA2 NACC1 NOLC1 NOP2 NOPCHAP1 NSUN5 NUMA1 NUP153 NUP93 OGFR PARP1 PCBP1 PCBP2 PCBP3 PCMTD1 PDS5A PHF8 PHLDB1 PKP3
POLDIP3 POLR1A POLR3E PRDX1 PRKDC PRPF19 PSME3 PTBP1 PTBP2 PTBP3 PTPRC PUF60 RACGAP1 RAD21L1 RAD50 RAVER1 RBBP4 RBBP7 RFC1 RFC2 RFC4 RFC5 RIF1 RPRD2 RPS3
RUVBL1 RUVBL2 SAR1A SCAF1 SCAF8 SEPTIN9 SETD2 SH2D3A SMARCA5 SMARCC2 SMARCE1 SMC1A SMC3 SPAG5 SYMPK TARBP1 TARDBP TDRD7 TNPO2 TOP2A TOP2B TP53BP1 TPX2 TRIM21 TRIM28
TRIM39 TRIP13 TRMT1 TTK TUBA1C TUBA3E TUBA4A TUBB TUBB2A TUBB4B TUBB6 TUBB7P UBA52 VIM WDR5 WIZ WRNIP1 XPO1 XRCC6
